Organism: Rattus norvegicus
Source: Rat Genome Database disease ontology annotations
Evidence codes: ISO sequence orthology

Genes annotated directly (1):
- Dicer1 (dicer 1 ribonuclease III): ISO from ClinVar PMID:21205968

Disease: Ovarian Gynandroblastoma
Identifier: DOID:9008041
Parent terms: is a sex cord-gonadal stromal tumor
